Organism: Homo sapiens
Source: Harmonizome dataset HuGE Navigator Gene-Phenotype Associations
Set type: phenotype
Association: gene-phenotype associations by automated GWAS curation
Measurement: genetic association by text-mining

Genes (24):
- ABCB1 (ATP binding cassette subfamily B member 1)
- AR (androgen receptor)
- CHL1 (cell adhesion molecule L1 like)
- DRD2 (dopamine receptor D2)
- DRD4 (dopamine receptor D4)
- DTWD1 (DTW motif tRNA-uridine aminocarboxypropyltransferase 1)
- GBA1 (glucosylceramidase beta 1)
- GNB3 (G protein subunit beta 3)
- GRIA1 (glutamate ionotropic receptor AMPA type subunit 1)
- GRIA3 (glutamate ionotropic receptor AMPA type subunit 3)
- GRIK2 (glutamate ionotropic receptor kainate type subunit 2)
- GRIN3A (glutamate ionotropic receptor NMDA type subunit 3A)
- HTR1E (5-hydroxytryptamine receptor 1E)
- HTR2A (5-hydroxytryptamine receptor 2A)
- HTR2C (5-hydroxytryptamine receptor 2C)
- IL1B (interleukin 1 beta)
- LRRK2 (leucine rich repeat kinase 2)
- MAGI2 (membrane associated guanylate kinase, WW and PDZ domain containing 2)
- MDGA2 (MAM domain containing glycosylphosphatidylinositol anchor 2)
- NOS3 (nitric oxide synthase 3)
- SACM1L (SAC1 like phosphatidylinositide phosphatase)
- SLC6A3 (solute carrier family 6 member 3)
- SLC6A4 (solute carrier family 6 member 4)
- WDFY4 (WDFY family member 4)

Set: Sexual Dysfunction, Physiological
